Organism: Mus musculus
Source: Enrichr library MGI Mammalian Phenotype Level 4 2024
Set type: genes associated with a phenotype
Resource: http://www.informatics.jax.org/

Genes (11):
- Npc1 (NPC intracellular cholesterol transporter 1)
- Insm1 (insulinoma-associated 1)
- Cort (cortistatin)
- Ghrhr (growth hormone releasing hormone receptor)
- Gnrh1 (gonadotropin releasing hormone 1)
- Lhx3 (LIM homeobox protein 3)
- Gabrb1 (gamma-aminobutyric acid type A receptor subunit beta 1)
- Prl (prolactin)
- Phf6 (PHD finger protein 6)
- Sox2 (SRY (sex determining region Y)-box 2)
- Pou1f1 (POU domain, class 1, transcription factor 1)

Set: Decreased Prolactin Level MP:0005138
